# catabolic process

Organism: Homo sapiens
Source: miEAA, miRPathDB GO Biological process mature

microRNAs (72):
hsa-miR-331-3p, hsa-miR-451a, hsa-miR-21-5p, hsa-miR-29a-3p, hsa-miR-103a-3p, hsa-miR-6838-5p, hsa-miR-1233-5p, hsa-miR-625-3p, hsa-miR-652-3p, hsa-miR-200c-3p, hsa-miR-4700-5p, hsa-miR-106b-5p, hsa-miR-186-5p, hsa-miR-148a-3p, hsa-miR-96-5p, hsa-miR-17-3p, hsa-miR-497-5p, hsa-miR-22-3p, hsa-miR-424-5p, hsa-miR-155-5p, hsa-let-7b-5p, hsa-miR-18a-5p, hsa-miR-139-5p, hsa-miR-26a-5p, hsa-miR-99a-5p,
hsa-miR-93-5p, hsa-miR-27a-3p, hsa-miR-143-3p, hsa-miR-595, hsa-miR-23a-3p, hsa-miR-361-5p, hsa-miR-4761-3p, hsa-miR-15a-5p, hsa-miR-877-5p, hsa-miR-484, hsa-miR-16-5p, hsa-miR-1296-5p, hsa-miR-34c-5p, hsa-miR-423-5p, hsa-miR-34a-5p, hsa-miR-92a-3p, hsa-miR-130b-3p, hsa-miR-17-5p, hsa-miR-195-5p, hsa-miR-615-3p, hsa-miR-20a-5p, hsa-miR-125b-5p, hsa-miR-152-3p, hsa-miR-582-5p, hsa-miR-19a-3p,
hsa-miR-518c-3p, hsa-miR-15b-5p, hsa-miR-18a-3p, hsa-miR-125a-5p, hsa-miR-100-5p, hsa-miR-543, hsa-miR-182-5p, hsa-miR-503-5p, hsa-miR-221-3p, hsa-miR-3177-3p, hsa-miR-30a-5p, hsa-miR-892b, hsa-miR-203a-3p, hsa-miR-423-3p, hsa-let-7a-5p, hsa-miR-744-5p, hsa-miR-223-3p, hsa-miR-1180-3p, hsa-miR-27b-3p, hsa-miR-324-3p, hsa-miR-107, hsa-miR-30c-5p
